ureteral obstruction
Xenopus tropicalis, Alliance of Genome Resources disease annotations

An urinary tract obstruction that is characterized by a blockage in one or both of the tubes (ureters) that carry urine from the kidneys to the bladder.

Identifier: DOID:5199
Synonyms: ureteral obstructions
Parent terms: is a ureteral disease; is a urinary tract obstruction
Child terms with annotated genes: congenital anomalies of the kidney and urinary tract 2 (4)
Evidence codes: IEA electronic annotation

Associated genes (60):
- abl1 (ABL proto-oncogene 1, non-receptor tyrosine kinase): marker via orthology, IEA based on Abl1 (Rno)
- ace (angiotensin I converting enzyme): implicated via orthology, IEA based on Ace (Rno)
- adamts1 (ADAM metallopeptidase with thrombospondin type 1 motif 1): marker via orthology, IEA based on Adamts1 (Rno)
- adcy6 (adenylate cyclase 6): marker via orthology, IEA based on Adcy6 (Rno)
- adm (adrenomedullin): marker via orthology, IEA based on Adm (Rno)
- akt1 (AKT serine/threonine kinase 1): marker via orthology, IEA based on Akt1 (Rno)
- arg1 (arginase 1): marker via orthology, IEA based on Arg1 (Rno)
- arg2 (arginase 2): marker via orthology, IEA based on Arg2 (Rno)
- avpr2 (arginine vasopressin receptor 2): marker via orthology, IEA based on Avpr2 (Rno)
- b2m (beta-2-microglobulin): marker via orthology, IEA based on B2m (Rno)
- becn1 (beclin 1, autophagy related): marker via orthology, IEA based on Becn1 (Rno)
- casp1 (caspase 1): marker via orthology, IEA based on Casp12 (Rno)
- casp3.2 (caspase 3, gene 2): marker via orthology, IEA based on Casp3 (Rno)
- casp7 (caspase 7): marker via orthology, IEA based on Casp7 (Rno)
- casp9 (caspase 9): marker via orthology, IEA based on Casp9 (Rno)
- cat (catalase, gene 1): marker via orthology, IEA based on Cat (Rno)
- cat.2 (catalase, gene 2): marker via orthology, IEA based on Cat (Rno)
- cat.3 (catalase, gene 3): marker via orthology, IEA based on Cat (Rno)
- ccn2 (cellular communication network factor 2): marker via orthology, IEA based on Ccn2 (Rno)
- cfl1 (cofilin 1 (non-muscle)): marker via orthology, IEA based on Cfl1 (Rno)
- col1a1 (collagen, type I, alpha 1): marker via orthology, IEA based on Col1a1 (Rno)
- col1a2 (collagen type I alpha 2): marker via orthology, IEA based on Col1a2 (Rno)
- ddit3 (DNA damage inducible transcript 3): marker via orthology, IEA based on Ddit3 (Rno)
- drd1 (dopamine receptor D1): marker via orthology, IEA based on Drd1 (Rno)
- edn1 (endothelin 1): marker via orthology, IEA based on Edn1 (Rno)
- fn1 (fibronectin 1): marker via orthology, IEA based on Fn1 (Rno)
- gfer (growth factor, augmenter of liver regeneration): marker via orthology, IEA based on Gfer (Rno)
- gja4 (gap junction protein alpha 4): marker via orthology, IEA based on Gja4 (Rno)
- gja4.2 (gap junction alpha 4 gene 2): marker via orthology, IEA based on Gja4 (Rno)
- gja5 (gap junction protein alpha 5): marker via orthology, IEA based on Gja5 (Rno)
- gjb2 (gap junction protein beta 2): marker via orthology, IEA based on Gjb6 (Rno)
- hsd11b2 (hydroxysteroid (11-beta) dehydrogenase 2): marker via orthology, IEA based on Hsd11b2 (Rno)
- hspa5 (heat shock protein family A (Hsp70) member 5): marker via orthology, IEA based on Hspa5 (Rno)
- ifng (interferon gamma): implicated via orthology, IEA based on Ifng (Rno)
- il1b (interleukin 1 beta): implicated via orthology, IEA based on Il1b (Rno)
- irf1 (interferon regulatory factor 1): marker via orthology, IEA based on Irf1 (Rno)
- irf5 (interferon regulatory factor 5): marker via orthology, IEA based on Irf5 (Rno)
- keap1 (kelch like ECH associated protein 1): marker via orthology, IEA based on Keap1 (Rno)
- LOC100494743 (intercellular adhesion molecule 5): marker via orthology, IEA based on Icam1 (Rno)
- LOC100494903 (intercellular adhesion molecule 5): marker via orthology, IEA based on Icam1 (Rno)
- LOC105946938 (interleukin-1 beta-like): implicated via orthology, IEA based on Il1b (Rno)
- LOC108644500 (intercellular adhesion molecule 3): marker via orthology, IEA based on Icam1 (Rno)
- lum (lumican): marker via orthology, IEA based on Lum (Rno)
- mapk1 (mitogen-activated protein kinase 1): implicated via orthology, IEA based on Mapk1 (Rno)
- mtor (mechanistic target of rapamycin kinase): marker via orthology, IEA based on Mtor (Rno)
- nppa (natriuretic peptide A): implicated via orthology, IEA based on Nppa (Rno)
- nqo1 (NAD(P)H dehydrogenase, quinone 1): marker via orthology, IEA based on Nqo1 (Rno)
- pak2 (p21 protein (Cdc42/Rac)-activated kinase 2): marker via orthology, IEA based on Pak2 (Rno)
- parp1 (poly(ADP-ribose) polymerase 1): marker via orthology, IEA based on Parp1 (Rno)
- pdgfb (platelet derived growth factor subunit B): marker via orthology, IEA based on Pdgfb (Rno)
- relb (v-rel avian reticuloendotheliosis viral oncogene homolog B): implicated via orthology, IEA based on Relb (Rno)
- romo1 (reactive oxygen species modulator 1): marker via orthology, IEA based on Romo1 (Rno)
- scnn1a (sodium channel, non voltage gated 1 alpha subunit): marker via orthology, IEA based on Scnn1a (Rno)
- scnn1b (sodium channel, non voltage gated 1 beta subunit): marker via orthology, IEA based on Scnn1b (Rno)
- scnn1g (sodium channel, non voltage gated 1 gamma subunit): marker via orthology, IEA based on Scnn1g (Rno)
- sell (selectin L): implicated via orthology, IEA based on Sell (Rno)
- serpine1 (serpin peptidase inhibitor, clade E (nexin, plasminogen activator inhibitor type 1), member 1): marker via orthology, IEA based on Serpine1 (Rno)
- skil (SKI-like proto-oncogene): marker via orthology, IEA based on Skil (Rno)
- tnf (tumor necrosis factor): marker via orthology, IEA based on Tnf (Rno)
- tnfrsf1a (TNF receptor superfamily member 1A): marker via orthology, IEA based on Tnfrsf1a (Rno)

Further genes annotated to more specific terms (4):
- bmp4 (bone morphogenetic protein 4)
- mmp9.2 (matrix metallopeptidase 9 gene 2)
- tbx18 (T-box 18)
- timp1 (TIMP metallopeptidase inhibitor 1)
